# indole-containing compound catabolic process

Organism: Homo sapiens
Source: Harmonizome dataset GO Biological Process Annotations
Set type: biological process
Association: gene-biological process associations from curated gene annotations
Measurement: association by literature curation

The chemical reactions and pathways resulting in the breakdown of compounds that contain an indole (2,3-benzopyrrole) skeleton. (Gene Ontology, GO_0042436)

Genes (11):
AADAT, ACMSD, AFMID, HAAO, IDO1, IDO2, KMO, KYAT1, KYAT3, KYNU, TDO2

Link: http://amigo.geneontology.org/amigo/term/GO:0042436
